Organism: Mus musculus (genes given as human orthologs)
Source: Harmonizome dataset ENCODE Transcription Factor Binding Site Profiles (part 3 of 3)
Set type: transcription factor binding site profile
Association: gene-transcription factor binding site profile associations by binding of transcription factor near transcription start site of gene in cell line
Measurement: transcription factor DNA-binding by ChIP-seq

Genes, continued:
LETM2, OAF, CLTA, POLD2, HELQ, CLCC1, LRATD2, BEND5, PRPF4, H3C1, TMEM63A, RNASEK, SRSF10, CMBL, CKS2, RLIM, HNRNPDL, SYPL2, RPAP2, MRPL35, GDPGP1, CBLB, YIPF5, TENT5A, XRCC6,
FMO2, MIMS1, ADPGK, MAP2K1, ZNF266, SEC13, EIF6, ELK4, YY1, TMEM207, ZMAT1, CPSF2, BAIAP2L1, ARC, SIN3A, MFAP1, BTBD7, PURB, H4C2, HSCB, PTPN3, AZI2, PPM1B, FITM2, PCBD1,
KCNC3, MIEN1, CAPZB, RNF10, CCDC149, NFKBIA, CHCHD1, CDC14A, MIR150, ECI2, TSPYL1, MYO1D, SLC25A16, RHOG, PDSS1, ATG101, HSPA1A, GATM, CD47, CPTP, CAAP1, H2BC13, ZNF274, WDR27, HERPUD2,
FBXO22, SUZ12, GSKIP, ROGDI, IGHMBP2, CREBBP, LRRFIP2, TJP2, IGFALS, MMP14, CLIC5, TRIR, WTAP, UBE2D2, CLCN5, PRRT2, COA8, BAZ2A, CTTN, PIAS2, B3GALNT2, HSD17B4, NASP, PPAN, EBF1,
NES, UBE2D1, SNX29, TKFC, OTUD6B, IDS, NUP88, CYBC1, TRAPPC8, UBB, RNF111, MIR10A, TMBIM6, RAB4B, CHCHD10, RNF123, USB1, ACVRL1, SLC12A9, RNF113A, GNG12, RPS20, AKAP10, ERCC8, ZFP36L2,
PDE7A, KDM7A, CHUK, SMC6, ATAD1, ARHGEF17, CCDC51, SNORA68, ZNF316, MANBA, ZNF382, USP29, C18orf32, PPP2CA, ETFB, GAS5, ILKAP, CA14, NAA40, ETAA1, TCF21, PTCD1, C19orf47, EML4, STAG2,
WWC1, YPEL3, IGFBP7, TET2, HSD17B11, SORBS1, C1orf54, TBC1D10B, RAB3GAP2, GPD1L, DDX46, VPS26C, RCHY1, MRPL36, CHST3, COX7A2, FAM241A, OSBPL3, RAB20, DHRS4, NCOA2, TUBGCP5, GSTT2, CTBP1, EGFR,
RBM28, BAG6, MIR423, GCC1, FOLH1, PEX2, PTPN14, VASP, SEMA5A, NAP1L4, FYRD1, DLEU2, TATDN1, TSC1, SNHG6, NDUFB10, GLIS2, LTBR, PHYKPL, TXNDC11, FLNA, TXN2, SACK1G, RRAGC, PRCC,
MRPL40, LNX1, PGM2L1, GLMN, CCDC86, EFNB2, MRM1, MTIF2, BMPR2, TRAM1, NDUFB8, RNF34, ABI3BP, SLC6A15, SLC25A28, NOL9, SOWAHC, EVA1C, SSR2, OSGIN1, METTL26, PSMA7, FNDC3A, CASP3, RPL22L1,
ZBTB14, IRGQ, FAABTP, UMPS, CPNE3, TBC1D7, SOSTDC1, ZNF546, TMEM127, PATL1, C8orf82, SLK, TANGO2, CYP4A11, DNTTIP2, RAB1B, SNX3, TMEM183A, KIF20B, CSPP1, ELAVL1, NUBPL, HCFC1R1, DNAAF9, FAM76B,
DAPK3, DYNC1LI1, SRGN, ING3, TESMIN, CCAR1, IPO7, NUDC, FZD6, BICDL1, POGLUT3, POLK, ASAP2, TMEM192, UBE2D3, SPECC1L, HOXB9, RAB5C, HNRNPU, ZDHHC1, BBS2, ST13, SEMA4C, ZMYND8, FAF2,
SLC25A29, PPRC1, CCDC62, ECE1, DNM1L, SENP8, PSMB4, HAUS8, CDAN1, AMBRA1, LAP3, TSC22D2, THAP12, CD34, PER3, STXBP5L, RPIA, FBXL14, LAT2, CBLL1, EPN1, OTUD1, MRM3, NOP56, FBXL17,
PCNA, SLC2A5, SMCR8, MYO5B, CDADC1, GPD2, RORC, EIF4EBP3, RASSF6, SLC16A4, PASK, DMTF1, TPR, UFSP1, TOR1A, LAS1L, FBXL7, DDX52, LRRC8A, ACER3, PSMA2, PDCD6, ADSS2, CASP8AP2, UBE2B,
HAUS4, CDC42BPB, KLF3, CLDN12, TBXA2R, C12orf43, ATP10D, WASL, MIR21, RNF103, COX15, IL4R, BCL9, ZNRF2, MTCP1, ATP2B1, SHB, POFUT2, ATP5PB, DPY19L1, CCDC59, SNORD100, CBX7, PIK3CB, GRK5,
SNRPA, METTL3, POMT2, MED6, SMC5, SRFBP1, TRIM26, FBRSL1, ZNF687, FKBP1A, BMPR1A, FNBP1, IFNGR2, BOC, ZNF189, COX18, CNOT8, GMEB2, NLK, SLC38A10, DNAJB12, RARG, CLIC1, TMEM184B, C9orf40,
NDUFA6, C1orf210, PAIP2B, VPS33A, SAMTOR, PBDC1, SH3BGRL, NUDT19, PRMT2IP, CHCHD3, TRIM6-TRIM34, FCGRT, FKBP7, GLDC, TEC, C6orf120, AADAT, HRCT1, TOGARAM1, NFIL3, PIK3R2, ZUP1, HDDC2, GALNT14, ERF,
NEGR1, THOC1, CLTC, SNX27, ARPC3, AK2, DEF8, PAIP2, FAM161B, TRMT10A, MARCHF3, ZKSCAN3, EIF3F, GCSH, METTL14, BACH1, SCPEP1, OSCAR, CLASRP, VPS39, ATRIP, GPATCH2L, UTP4, JKAMP, TIMP3,
H2BP2, RPS28, ITPR3, RIN1, ZNF384, NPM1, DENND5A, MIR25, SLC25A19, MICOS13, FOXJ2, MBD2, SNX6, PFAS, RAC1, CAVIN3, NFE2L1, ANKRD37, GPAM, SNORD73B, EID2B, FBXO28, EIF4E, JAGN1, ODC1,
TOMM20, CFAP68, PIGG, EXOSC7, TUBA1B, GSPT1, LRIG2, NDUFS6, SRSF5, SUCLG1, MTG2, GIPC1, GLRX3, B4GALT3, TEP1, SMARCD2, SPRYD4, SIAE, ECPAS, YES1, RPS4X, PPP4R1, SREBF1, PBLD, MPHOSPH6,
ALDOA, KEAP1, TOMM7, FOCAD, UBXN6, ERCC1, GABARAPL1, RMC1, EMD, MPHOSPH8, AKAP11, PXMP4, STX17, ELP2, GIMAP6, ARHGEF5, SUCNR1, S100A10, PLPP1, PDPR, PBRM1, TXLNG, IFT43, ZNF726, RCBTB2,
SMAD4, MEGF9, TPMT, ADGRE5, XRN1, PKP4, MCM3AP, TBC1D8B, ZNF623, LUC7L, PITPNC1, LRRC41, PRELID1, FLVCR1, FOXC2, ARL16, PIK3C2G, SUGP1, CENPO, ATG12, HINT2, ISOC1, ARSA, PECAM1, SLC35C1,
STX16, TBX6, GRK6, NBEAL1, GHDC, KLF13, RAB11B, PCYT1A, HIPK1, TPRN, H4C12, NOA1, MDN1, THAP2, ISCA1, TADA3, YLPM1, MAGIX, ACYP2, SGO1, RPS10, MRPS26, AP2A1, DESI2, FBH1,
EMX2, ZNF585A, ALG12, C4orf33, G2E3, AAGAB, SLC25A5, AHCYL2, ANKRA2, TAF7, TNFSF13, C5orf22, SOX4, NOTCH4, GOPC, RASSF5, NCBP1, ZBTB46, LDAH, ANKS3, TMIE, NAA38, CZIB, PEX5, HSD17B12,
SEC61B, USP16, TULP4, ARID4B, IRF2BPL, SHROOM4, HYOU1, MTTP, TUBD1, UBE2E1, KMT2C, MACIR, ANGPTL4, MORC2, CPT1A, MPLKIP, UBXN7, SLC35D4, TM2D1, ALCAM, D2HGDH, RRP8, DTX3, GTF2H5, HEATR6,
URGCP, USP20, PABIR1, FYCO1, ABCA13, NAPG, HPN, ATXN1L, VPS37C, SQSTM1, FDXACB1, DPP3, TCF15, SMTN, LEMD2, PFKFB1, MINDY3, ZNF519, ALDOC, WWTR1, RNF40, PNISR, THOC6, NDUFAF7, RPL32,
CLEC2D, DLEU7, KMT2B, PIK3C2A, PLCL1, TCTN3, SOCS5, MRNIP, MSANTD2, CDC42, ABCC1, PTPA, METTL22, ACAA1, MBD1, COX14, CENPU, GPX3, MAP7D1, ECHS1, RPL27A, VWA1, PSMD5, PPP2R2D, PRPF19,
PEX26, PCDH19, CIB2, TNFRSF21, KANSL1, PAFAH1B1, C19orf25, TPM4, PPIL6, TMEM256, SLC40A1, JARID2, DUT, MIOS, COQ7, RRAGA, C1orf198, NEO1, TAOK2, ETFBKMT, RAB5IF, RPS8, ITPR2, ADAT2, NPM3,
PEG3, ACKR3, CENPV, GLRX, SLC27A1, FKBP1B, LRRC14, TEX22, PWP1, LAYN, APH1A, ARL6IP1, CUL7, CHEK2, ZBTB22, ABHD15, INTS10, H1-4, TMEM107, JPH1, ZNF282, DCAF6, SPRED1, DNALI1, LYRM9,
DOCK5, SLC35E2A, ITFG2, LDLRAD4, EVPL, CRB3, COPS3, OXSR1, CRYZL1, BRF1, AHDC1, ARL1, AFG1L, ZFP36L1, LPIN2, ULK2, LDHD, ZNF280D, ATG10, DRG1, MYL6, PIGO, FBXO4, ZNF629, PCGF2,
ATP6V1B1, CHMP4B, GTF2H1, IMMP1L, MTNAP1, C1orf116, ZNF669, NXT1, FZD7, TTC32, NECTIN3, HS3ST3B1, SDHD, RPL37, TMTC3, DVL2, GTPBP1, PLK2, MAN1A2, DGKQ, GLRX5, ARHGEF18, CCDC77, KMT5C, ARMC1,
GTF3C4, DNAAF19, MIB1, SEMA6A, RPL21, VMA22, QRICH1, HNRNPAB, CNOT1, COA3, KLF7, NUDCD1, EMP3, CRPPA, TMEM33, PAX8, API5, SMG1, TMEM59, MIR3960, CC2D1B, NUP50, SPOP, CA5B, INSIG1,
INPP5K, RNASEH2A, IER5, DNAJC17, PRR11, COG1, GSK3A, GCC2, NMD3, MANBAL, MAP2K7, NXPE3, PIERCE2, SLC8B1, TK2, HMG20A, SIKE1, SCOC, PEX1, GART, HDHD5, PPP1R13B, GOLGA3, ETV3, SLC25A21,
SETD4, DCLRE1B, MLX, CREB3L2, ANP32E, TRIM13, PEAK1, METTL1, SUCLA2, GLUD1, TTLL5, LMAN2L, NUS1, REEP5, GALNS, PGK1, DONSON, CORO1B, UBE3A, SWI5, PHKG1, MAFK, POGLUT2, KHNYN, STAT5A,
SRP9, FDFT1, TIMMDC1, NUF2, TARDBP, LMNTD2, GPHN, RRP1B, UBE2R2, USO1, SLC36A4, TOMM6, TOLLIP, PTGR3, IMPA1, SLC26A2, TSLIG1, SH3TC1, HNF4A, RPL39, DCTN1, GNAI3, TLR3, ARL2BP, PALS1,
DHPS, TOPORS, DENND6B, SIX5, PHLDA3, SNORA64, RHOT1, DYNLRB1, SCYL2, NT5C3B, JUND, RMP64, SNED1, ERBB4, TRPC4AP, WASHC3, LIMS2, MED14, EFCAB11, LGALS1, MTRF1L, CHM, EXOSC4, MACROH2A1, SNRPA1,
KIAA0930, INTS11, PSTK, CPSF6, SLC25A25, VCPKMT, SNAP23, CTPS1, TMTC4, HUS1, TUBG1, LAMC1, EME2, MRPS18C, LSM12, ACSL5, ACTMAP, FYN, ANKMY2, CYFIP1, ADAT3, RHOT2, TEPSIN, ECM1, IRAK4,
STAT6, HSF2, MKNK1, PDLIM5, COG6, SRPRB, LSM10, SLC25A37, VDAC3, CRTAP, BACC1, CALCRL, BAIAP2L2, MCMBP, ZDHHC9, PACSIN3, DDX25, KAT5, ASB3, PTEN, STAB1, IL11RA, RAD23B, RBBP5, COX8A,
CACYBP, ERC1, CCPG1, DCUN1D2, DEGS1, POLN, AKAP8, CEBPA, SLC38A2, EPN3, CEP83, PRKRIP1, STT3A, TRIM33, HOXB2, KAT6A, IRF2, ME3, SLC71A1, ADGRG1, GFM2, COX10, SH3GL2, IPO4, SSBP1,
PLPP3, VMP1, APBA3, VPS26B, ZNF362, PUM3, NUDT17, RDH14, SRF, UGT3A2, RECQL4, SAR1B, EIF1B, SARNP, CDC42EP3, NSUN6, TRPM7, WDR59, PPP1R18, MED1, CAND1, INO80D, PRADC1, ANKRD46, GTPBP6,
UBQLN2, SLC12A4, DNM3, ZNF267, GYG1, DEDD, CERS6, DDX39B, TUBB4B, SNORD45B, DERA, MSMO1, MTPN, SNRPD2, CLK1, AMER1, MRPL14, NR1D1, KARS1, SLC25A36, PAOX, TMEM131L, CEPT1, SLC30A5, ANKZF1,
HABP4, ZFYVE16, MFSD2A, TXLNA, TREH, HAX1, SNX2, H3C7, CD68, ZBED6, ZNF322, HNRNPC, SPAG7, ELMOD3, PAXBP1, SEPTIN7, GALK2, PSMD13, SNORA70, SLC2A2, FAM53B, FAM20C, CDC26, METAP1, VCL,
ABI3, RAB10, H2AX, DNAJB3P, ATG5, RWDD4, GDAP2, NHLRC2, EIPR1, IST1, TYSND1, ZSCAN26, ATG4B, CNOT3, HIPK2, BMI1, EDEM1, ENSA, ETFRF1, SEMA6D, NHSL2, RCSD1, ZNF512, ZNF768, SLC16A13,
NAA30, SLC25A13, GOLPH3L, VPS16, PRKCZ, CNOT6L, HERC2, DROSHA, COX5A, METAP2, NDUFS7, MNT, DDT, NOP10, FASTKD3, PRORP, NOD1, GCLC, LRP2, HIP1R, IL6ST, KIF16B, TMEM185B, UBQLN1, CALM1,
PIGC, GRINA, RABGAP1L, GNPNAT1, NDFIP2, NDOR1, CEP95, ZNF846, NARS2, PPP1R3C, DHX33, C11orf68, TRIP10, TXNDC15, SLC5A3, SLC9A1, ACTR10, PDHB, RBCK1, AP4B1, PUM1, PGAM2, ADH1A, SESN2, HIBADH,
SLC11A2, ERO1A, LAMTOR4, TMC6, GTPBP2, CDC37, MED11, GPX1, NAT8B, CHST7, RND3, NAPA, C2CD3, MTCH2, UPF1, CACNB1, PIM2, ARFGAP2, RBM34, SUGT1, RASL11A, PFKP, MRPS28, PYM1, CHMP1A,
CLK3, PYGO2, KCMF1, ZBTB1, GALNT4, LFNG, NDUFA7, ELP6, RHOA, HNRNPK, EP400, SLC38A12, HSPA2, OS9, ZNF740, RAB22A, SMIM11, SELENOW, GNL3, RNH1, ZC3H11A, ULK1, SNORD49B, FHL1, CERS5,
JUN, RNPEP, ZXDC, TMEM129, SIAH2, CRIP3, MAP3K5, MDC1, FLCN, GIN1, UCKL1, GMPR2, DRG2, SLC16A2, SNORD93, NDUFV3, CBX5, TOMM5, MOGAT1, STK40, CITED2, GPBP1, GK5, TBCD, SNORA65,
ARHGAP10, SNORD32A, RNF31, ACTN4, SS18, BSCL2, DHX15, ZCCHC14, SEC14L1, MAGT1, PFN4, LOC100129361, DCAF5, PPP1CA, TOR4A, INTS2, ANKLE1, CISD3, FAM149B1, CREBZF, CALM2, TBCCD1, CLCN3, PFN1, SMPD5,
H3-3B, ADAMTS15, RCOR3, RABGGTA, KLK1, PDK4, ATP9B, SRPK1, UBAC2, SETMAR, ZCWPW1, LASP1, BID, PSPH, RAB5B, ZNF180, GSS, TMEM131, ZNF697, NFX1, HES1, ACO2, RANBP10, GPT, SPAST,
RPL9, PAN3, BPNT2, ST6GALNAC2, TCF25, NUTF2, ABI1, THRAP3, YTHDF2, DPM1, ALDH7A1, S100A1, EFHD1, ACIN1, RPL35A, SNORD91A, MRPL18, THTPA, BRWD3, ME2, UBE4B, PRKCE, DPAGT1, HDDC3, TMEM268,
TRIM47, OTUD5, ZNF780A, NMNAT1, MRTO4, TRMT61A, HYCC2, PRUNE1, SETBP1, TSPAN4, CNKSR3, ATP8A1, PABPC4, EWSR1, MEGF8, TEAD1, LARP1, DYNLT2B, UGP2, TMOD3, PCBP3, MCCC2, SLC16A11, CLDN3, TBC1D10A,
SNORA33, HADHB, TMEM167B, SLC9A3, UBE2S, TFCP2L1, CCNA2, IRF9, BPGM, EFR3A, POC5, LAMP2, DOK4, NRF1, DDX19A, FBXL13, PTP4A1, UBLCP1, SMPD1, SHARPIN, KGD4, SNUPN, SLC7A9, ATP6V1D, MRPS16,
PROM1, SLC47A2, ELL2, OVOL1, SPRTN, FAM168A, SNORD110, DUSP6, RPF1, SNRNP200, INTS4, HEATR5B, SUMF1, UNC93B1, CDK4, SNHG1, SLC33A2, CCND1, FBXL5, TUFM, SLC35A3, NEK3, DPF3, NTHL1, CDH1,
GTF2B, LARP4B, SYF2, ESYT2, TMEM38A, SSMEM1, TPST2, PTGES3, SPMAP1, PDCD2, ANKRD50, ATP5PO, ATP6V0B, AIF1L, PPP6R1, ARHGEF11, VPS25, CCT7, TRIM41, FAM114A2, PLXND1, ANXA3, EMG1, EIF3D, HSPA1L,
MROH8, LIMA1, TMEM80, GIT1, GGCX, RGP1, DVL3, BABAM2, KRT8, DCPH1, HGS, JMJD6, TUBGCP6, CDKN2AIP, HNRNPL, SP1, GEMIN7, SPINDOC, ZKSCAN5, WBP4, BRIX1, HOXC11, STAT3, FRYL, LTAP1,
MORF4L2, ENOX2, LSG1, CMTM6, PHKA1, ADIPOR1, RHBDF1, RPL36A, AMD1P2, PMEL, ANAPC1, EIF4H, MBTPS1, BTBD6, CTR9, POLM, PPP2R5E, FOXO1, DAG1, TRAM2, TRPS1, SLC2A8, AGL, RNF6, ZNF169,
SLC23A3, RPL30, CFB, DSP, OAZ2, KDR, KNG1, WDSUB1, SFT2D2, UBE2J2, ARHGEF12, OSBPL5, DCAF8, RASL11B, PHF8, SENP6, OSTF1, TRAPPC2, AACS, ENO4, PAN2, ZFR, FRMD6, WDR13, LLGL2,
PRRG1, SCFD1, TMEM128, CEP250, HSPB9, FAF1, SPAG9, SLC43A3, CEBPG, CMC2, SAMD8, CUEDC1, ARGLU1, ALDH6A1, NARS1, RIPK4, RSRC2, KITLG, KLHL20, CHRAC1, HGD, SLMAP, NEK1, SHROOM2, TIPRL,
SAR1A, STRN3, CYP2J2, VDR, RIPK1, GLG1, CHMP3, PHKA2, VTI1B, ARL4A, SETX, TMEM17, DGAT2, PLD2, OFD1, TMEM60, TBC1D32, NLN, TRIB2, RNF185, IQCE, POLR3K, NDUFA2, KIFBP, PNPLA2,
CRYL1, MTBP, SUB1, FKBPL, MEPCE, TRAK2, NUAK2, DYNLL1, NFIB, LTO1, MARCHF8, CRY2, INO80B, RPL35, KLHL28, IDH2, PYGL, GUCA2B, POU6F1, HDIP1, RAB3A, SMUG1, UBR7, RING1, CD200,
TMEM14C, KDM5A, LRRC57, NT5E, FMR1, MEF2A, FBXW8, GZMM, MRPL9, ZBTB37, AFG3L1P, RMND5B, RELCH, MAN2A1, ATG13, ARRDC3, SPOPL, PELO, GTF3C6, MTF2, ZNRF3, AKR1E2, ARF4, WDR90, ENTPD5,
ACSM5, ZZZ3, PCYOX1, CAMK2D, EFNB1, AIFM1, RTN3, MMAB, HIVEP2, EVA1B, GNB1L, YTHDC1, EXT1, SNORD22, ZBTB20, BDH2, MSL2, TMEM79, HPS6, IL4I1, ZNF879, UGT2B28, RFXANK, NEK8, SELENOM,
SEL1L, ERO1B, KLF15, ATRX, PIK3R4, SIRT7, ETNK1, ALDH1A1, P2RX3, SNORD47, SUN1, AGK, PTPN6, HEMK2, STRADB, RAB4A, TRIM11, LAMTOR3, CARF, ANKRD16, TMX3, MKS1, PRKCH, CEACAM1, SOWAHB,
NOP58, YTHDF3, H4C16, MAF1, CCT5, LAMB2, DUSP11, SETD5, PIP4K2A, DYNC2I2, EBPL, SNRNP48, CASP8, CARS2, USP46, ARMC5, SLC66A2, TMPRSS2, DHX34, CSDE1, ANAPC5, HDLBP, HACL1, MTHFR, CLTB,
MAGI2, HSD17B10, MIR203A, STAU1, PRNP, JAK3, TMEM229A, PNPLA6, ARNT, SLC37A3, SNORD12, AIMP2, GEN1, ACER2, PIEZO1, PIGA, ALG3, ATG16L1, KLHL7, CALR, KPNB1, PSMD7, FNBP4, ASF1A, MEP1A,
PDE3A, PSMD6, ANXA5, NDUFA10, KIF13A, ZNF236, PARP2, FAM219B, ATAT1, AGA, ABCD4, XBP1, PPP3CC, CCNG2, SNX5, SLC66A1, SRPK2, MCRIP1, DHCR7, H3C11, TUSC1, ZNF174, ERLN, CPSF3, PRKRA,
PGLS, KATNAL1, PPIG, ZSCAN29, HP1BP3, LENG9, GTF3A, DBR1, ST3GAL4, DLAT, SF3A2, LOC100130705, YIPF4, PPP2R3C, TMEM18, TMEM250, PDZD11, PDP2, SDHA, TSACC, XPR1, IVNS1ABP, IQGAP1, LDLR, GRIPAP1,
TICAM1, HADH, TBC1D9B, TOPBP1, STC2, JAK2, RENBP, NFKBIL1, ITCH, MYO9A, SP2, B9D2, SNORD65, DTL, DNAJC9, GPAT4, TECR, ZMYM6, ZYG11B, SNORA61, CBLN3, EPHB4, APMAP, ESF1, BTF3L4,
E2F5, DTYMK, RAD54B, ESRP1, MFN1, GUF1, TAB2, ABT1, SEPTIN10, SLFN5, THBD, SLC30A7, DMXL1, ANKRD49, DARS1, CDS1, PPIH, CNDP2, FAM43A, RAP2C, VMAC, C1GALT1C1, MXRA8, MPV17, RMI1,
ACCS, TIMM17B, PIGX, SCARF1, TBCA, ABHD10, PMM2, ZDHHC17, MIR196B, GRK4, SELENBP1, DUSP14, ESRP2, CD9, ID2, MIDEAS, NIPSNAP3B, NAGLU, CHTOP, RAB11FIP5, LZTR1, COQ6, INPP5F, RCOR1, GCA,
SNORD68, GOSR1, STYX, MRPS35, NEK4, ELOVL7, RUNDC1, PYROXD1, ERBIN, IRF2BP2, CENPA, PFKFB4, SOCS1, STK36, AP5B1, PNRC1, RPL24, SAP18, FBXO6, XPNPEP1, PPIL4, LETM1, RPS6KA5, STK39, SUSD3,
DBNL, PRAG1, PLSCR2, CARHSP1, BCAM, SGK3, JCAD, PPP5C, YTHDF1, OAZ1, CCNK, CCDC47, PABPC1, ARID5A, NCK1, ALKBH6, ATP6V1A, ITGB1, RAB35, MPP1, ERCC4, SLC37A4, HIGD1A, SULT1D1P, PSD,
C16orf90, CHORDC1, ARHGAP12, RABL6, DNAJB2, ACAT1, HNRNPD, BNIP3, SIPA1, WDR73, CYB5R3, PTH1R, ZNF865, ZSWIM6, RPS3, GIMAP4, SNORD45C, SCARNA17, USP25, LMNA, COA6, MTMR10, PHTF1, KIF9, COL11A2,
TEF, FANCC, TMEM208, ACADM, SMG9, NHSL1, C14orf119, P4HA1, ESPNL, POLG2, TMEM175, RHOV, CLN3, CFH, TMCC2, TCF4, TNPO3, COX16, CFAP53, ARPC1A, SMG8, MMUT, NSF, PPA2, DCTN6,
NDUFC2, FZD4, RPSA, SCARNA13, TEKTIP1, RC3H2, HMGB2, OSTM1, KLHL15, LRCH3, EIF2A, ZNF394, MAPDA, ARAF, POLR2M, URB2, H2AC11, XRCC5, ARRB1, FANCM, SUOX, MOAP1, SNORD104, IBA57, GANC,
KIF13B, SCP2, TMEM214, ZFAND5, RBM6, PAF1, ZNF2, ITSN1, TCEA1, UXS1, WWP1, ZFP62, FEM1C, SLC12A7, KCNQ1OT1, RPAP1, SOX7, GLIS1, CYP4F3, ICMT, PLAG1, EEF1E1, CCND2, POGZ, MRRF,
DCTN4, HOXA4, MCFD2, MZF1, UQCC5, PLLP, GBA2, FXR1, FERMT2, TLE1, GPX4, RIN2, CAMSAP3, IRX2, PARP11, SLC1A5, FBXL4, SYNJ2BP, STARD5, C2CD4B, SLC17A3, VTI1A, BHMT2, CDC42BPG, PLS3,
PRKX, RNF20, CLMN, RABEPK, ARMC7, TTYH2, PRIM2, TUBGCP3, VEPH1, PIGT, OPA3, PDE12, FAM151B, ACAD11, NFXL1, FBXO45, POLE, GIPC2, MUM1, MED19, EEF1AKMT1, USP6NL, SERGEF, GNGT2, REX1BD,
CLIC3, TRIM27, PSME4, SLC43A2, CYB5D1, PACSIN2, SSR1, HSD17B8, MND1, UNC45A, CNOT11, FAM89B, KATNIP, CIRSR, ORMDL1, PPT2, SFXN5, HOXB7, PPP1R7, MARCKSL1, AGER, GTF2A2, EEF1AKMT3, RTP4, UBQLN4,
RASSF1, DUSP5, SLC25A1, RAP1A, DDHD2, BIVM, CHCHD5, UBL4A, RPPH1, MGLL, PSMD11, GTF2F1, TXNRD2, TMCO6, BLOC1S3, FAU, ITPRID2, FN3K, SMC3, CIC, SWSAP1, NAXE, TTC38, UNK, PGRMC2,
INPP5B, MRPS11, ATL1, E4F1, SERAC1, ISYNA1, TSLIG3A, TMEM165, HCFC1, METTL25, ITPKB, MRPS5, RSPRY1, MISO1, GLT8D1, USP9X, ETS1, SACK1E, MINDY1, EMC4, ALKBH7, SLC39A10, ATP7A, KCTD20, CST3,
VAMP1, SELENOT, NUP62, ARFGEF2, POR, DDHD1, CYB5A, MVK, ZNF414, WDR5, FBXO30, SIK1, ATAD3A, MTDH, TTC9C, ARL4D, EPN2, GSTK1, MMAA, TGOLN2, MTFR2, SEC24C, COQ3, PDE8A, PSMD8,
CSGALNACT2, ARHGEF1, PPIF, KDM5C, RBM22, ROPN1L, SNHG3, MLLT10, GTPBP8, SERINC3, BTBD2, RPP25L, EIF3C, KRT7, TNKS, GARIN5A, SLC44A1, NAGA, RARB, TAF5, DTX3L, AMPD3, ATP5IF1, EXTL3, AFG2B,
TLNRD1, CPT2, ACOT9, RPL18, MBD5, SENP1, PSMB1, CUL1, HIKESHI, TBC1D8, TTC19, IL17RC, FAR1, MRPS23, DAP3, PLIN2, NUCB1, NOP53, SLC4A4, CREBL2, SNU13, PPP6C, TYMS, MAFB, SLX1B,
TRABD, CSTF2, FGF9, FREM2, DCP1B, MTPAP, HUWE1, TDRD3, LYST, QPCTL, PHYH, TCIM, CFAP52, RAB13, POLR3E, M6PR, SPATA1, DDIAS, EZH1, CTDSP2, METTL13, COPB1, CRYBG1, SC5D, PDCL,
TAOK1, GGN, FOXP4, DNAJC5, IFNAR1, GOLPH3, PTBP1, EPC1, TPRKB, CD164, HPS5, ANXA11, URM1, NDUFS1, TMEM209, CUTA, SLC36A1, TBC1D4, MYL6B, HARS1, ZBTB45, WDR7, HSP90AA1, RANBP2, TOX4,
XRN2, SLC22A8, SHPK, ICE2, GPKOW, UBE2Z, SLC44A4, EEIG1, BKGD, CASKIN2, ORMDL2, LOC100505767, NCAPD3, TMEM82, LYN, SPART, MAP3K11, MYSM1, NUCKS1, PURA, KLHL27, BTG2, AREL1, MRPL10, EIF4A1,
SLC35B4, CITED4, BCL6, NT5M, PSMB10, CDC5L, SLC67A1, NRDE2, GNPDA2, POLH, MTG1, PCSK7, ARL13B, MRPL47, RUFY1, MAP3K2, SCO1, CYS1, RRBP1, FUBP1, YPEL2, ATP11A, OGG1, SUSD6, DGCR8,
EIF2S3, SPNS2, ATP6V1H, SPCS2, UTP23, EAF1, MARCHF2, OSTC, NSUN3, KLHL24, RPS24, MARCHF7, IFRD2, DCK, ZNF446, TERC, PALM, HM13, RUBCN, SPP1, RGL1, SPPL3, RPAP3, CAMKK2, PPP1R3E,
RC3H1, CD320, C1orf35, ZBTB26, ROCK2, PDPK1, PACC1, RETREG3, CAMK2G, ILF2, MYL9, SYS1, IRF7, PDCL3, CABYR, AKR7A2, TMEM198B, PJA2, SFT2D3, CHD4, FAM91A1, SLC12A1, ATF7IP, HNRNPUL2, LIMS1,
B3GNT8, KCNJ1, LACTB2, PATJ, LCA5L, ATG3, FAM53C, ALYREF, FLT1, CNN3, ATP6V0E1, CRAT, HYKK, RAB21, IVD, CTNNA1, BOLA2, HAUS5, SLC10A5, LYRM7, PPIA, FMN1, MBD3, SDCBP, HIRIP3,
SF3B6, EVI5, PHPT1, SLC22A5, RWDD2B, AUP1, TNFRSF1B, C5orf15, PCID2, FRA10AC1, FBXL15, FBXO10, IL7, PHLPP2, WDR26, SNRK, CIROZ, USP33, PIK3IP1, HMGB1, CFAP210, SUMO2, TP53INP2, STKLD1, NEMF,
ETV5, ADNP, FRK, ACADVL, ZFP3, HECTD4, AVEN, PPCS, CHAMP1, CEMIP2, GSTM4, IPMK, PML, FEM1B, ACOT8, ENOPH1, SEC61A2, ST3GAL6, DECR2, AKR1A1, GHR, C16orf89, PSME3IP1, PTPN12, SIGMAR1,
PROX1, CDK16, NCEH1, TENT4A, UNC50, MTARC2, SSBP2, ECH1, CCNH, PLEKHH3, HTATSF1, PDHX, ZMIZ1, SSH2, MZT2A, EGF, TM2D3, GP1BA, ZMYM1, CAVIN1, RNU12, ATP5PD, APEX1, CNBD2, EIF2B5,
GAK, KAT2A, EDC4, TMPPE, PTOV1, ZNF408, BRAF, H4C1, CKB, AP1S2, ATXN7L3B, VMA12, RNASET2, RAB2B, SORBS3, H1-0, TKT, CLDN25, PRPF6, TAB3, PRPF39, SYCP3, EDEM2, ARL15, DHX9,
RPL5, CDK18, PTPRA, ALPK1, DUSP4, TALDO1, RPL31, NFU1, SYVN1, MASTL, NAA10, SPA17, PHKB, N4BP1, YME1L1, TRAF6, GNL1, SEPSECS, CLDN7, AP3S2, UBA5, AKAP8L, PARP6, QSER1, CYP27A1,
ARPP19, ZCRB1, POLI, NGF, EPS15L1, GPN2, ECSIT, FHIP2B, SSU72, ZBTB44, NHERF4, RDH13, RABEP1, GABPB2, ARPC5L, XRCC4, CDK13, DPY19L4, PNPLA8, BCO2, TRIM8, PATZ1, TCAIM, DNAJC27, MRPL21,
WDR91, TRMT2B, KIF12, WDR6, SAMD4A, SPSB1, RMND5A, SNORD33, AMT, CDC37L1, PITPNA, AMN, DECR1, TMEM161A, ANKRD13A, GIMAP5, SH2B1, TGIF1, STARD8, HPF1, SLC35A2, PRKAB1, DNM2, TATDN2, EGLN1,
MTHFD1, COA5, PPP2R1B, ISOC2, NIP7, LSM2, DERL2, PPDPF, ELP5, SAP130, NAA25, ESRRG, DPM3, ALDH8A1, IFT80, MTX1, RSBN1, HEXB, TTC3, LBH, ACAD10, COL4A5, TSC22D4, ATP6AP2, ZNF839,
RETSAT, GGA1, MTERF3, RPL12, MSTO1, HLA-A, HMGCR, HOXD10, CPOX, GMPR, RAB25, SLC30A6, AQR, EIF5, MRPL46, ITFG1, INPPL1, PRPS1, VPS9D1, FKBP15, GPAA1, PCGF6, BCAR3, IFT57, LRATD1,
ECHDC3, GRB7, SLC25A53, LRPPRC, EPHA2, SLC30A2, FIGN, WAC, PSMD3, PEX11G, PARM1, PODXL, TOR1B, CCNL1, FAM120AOS, INPP5E, MEN1, CNDP1, TMED4, LMTK2, BGN, TMEM237, VPS52, SF3B2, H2BC26,
DSTYK, TRAPPC14, MARK3, MAPK1, STPG1, PPP1R15A, IQCH, DUSP3, NT5DC3, HOXA7, TESK1, MSL1, TRNAU1AP, DAND5, PPP1R15B, SPR, RANGRF, GLYCTK, PCTP, TMEM144, PCBD2, ARFGEF1, MDM4, NAIF1, EPG5,
SARS2, LRRC8D, SMIM20, REPIN1, B3GALT4, RTL8B, CDK17, CDIP1, ACBD5, KBTBD7, MAF, TEFM, TBC1D13, CYCS, CLEC16A, N4BP2, PEX14, TECPR1, RAB17, TFAP4, MAP3K1, ANKRD54, GJA4, POU3F3, CDK2,
EMSY, C8orf58, SNURF, OPHN1, MFF, RABGEF1, NUDT21, WWC2, GATA2, MAML1, STARD3, PDCD2L, BCS1L, METRNL, CHST8, SMURF2, HACD2, RPN2, TUG1, GCLM, MFSD8, NEDD4, TRIM3, SCD5, GFPT2,
ZNF655, AGBL5, TMEM141, BOLA3, UBN2, KCTD11, MKRN2, CRY1, MSH5, MTOR, ELP4, MTMR3, CDC42BPA, DYNC1I2, TRAPPC2L

Gene set: POLR2A_kidney_mm9_1
